Organism: Homo sapiens
Source: ChEA3 tissue library, other lower GI
Content: genes co-expressed with the factor in samples of this tissue

Co-expressed genes (300):
FAM222B, AIRIM, ENDOV, CHAF1B, U2AF1L4, MPLKIP, TMEM217, CCDC137, PPDPF, SPATA33, NFIC, CRCP, MAPK9, SOX4, DALRD3, AAK1, TMEM97, SHOX, BCAT2, CFAP96, RP11-449H3.3, PROSER3, CWF19L2, ZNF490, POLR2J3,
RAB36, C12orf43, RP11-286N22.8, ANKRD39, U47924.6, IGFLR1, RAD51C, NRDE2, GPN2, YJU2B, B9D1, MRPS15, FKRP, ING1, H2AC19, PML, MORN4, MAPK8IP2, EPS8L1, EIF5B, ARIH2OS, POLR2I, BRD4, CACNA1A, ZDHHC24,
SLC75A1, PRPSAP1, AARD, AP5S1, THOC5, UBL5, TCF25, RNASEK-C17orf49, RP11-34P13.15, EMC3, OTUB1, C1orf35, CCDC74A, DENND6B, SYT5, COQ4, METTL22, EMX2, AC141586.5, OST4, CFAP298, GCDH, LURAP1, MORN3, WDR62,
EIF2S2, NELFA, AHI1, IFI27, IAH1, DNAJC7, NDUFV3, UQCR10, PRRT3, MTCO3P22, HSPB1, RFC2, BUD23, FTSJ1, FAM193A, SLC38A7, HSCB, RAB13, ALG3, C9orf78, CDK11B, BSCL2, RUVBL2, RPS28, PMS2P1,
PSENEN, NDUFA3, SMIM7, GTF2F1, NELFE, LA16C-431H6.6, WBP4, KRTCAP2, SCNM1, MIF, POLR2L, PRMT9, DYRK1B, RP5-994D16.11, INO80B, UQCRQ, UQCR11, MUTYH, FKBP2, DNALI1, RHBDD3, SMARCA4, RAD9A, NDUFB10, GPX4,
CWC25, MRPL4, CHLSN, CATSPER2P1, ATP5F1D, GADD45GIP1, POLR1C, ASB11, LSM12, ID3, NUDC, CYB5D2, DHRS7B, NDUFA2, RNASEK, PSMD9, NDUFB8, MYCBPAP, TRADD, MTCO3P13, CCDC12, LDLRAD1, ZNF716, SSU72, DNAJC17,
DPH1, C6orf52, ROMO1, LPO, HM13, SUGP1, TCF7, VPS28, NDUFS5, FAM229B, IZUMO2, C2orf81, PPP1R13L, VPS35L, NDUFA11, SYF2, DRC4, SNRNP27, FBXO36, NDUFAF3, ERG28, NDUFS8, MRPL52, C19orf25, AC012454.4,
MRPS11, PHLDA2, WDR70, PDAP1, PSMD14, COX5B, PPP5D1P, PIDD1, SSR4, GATD1, EIF3CL, LRRC37A7P, MVK, POP1, CIAO3, TRUB2, SSNA1, MESD, C20orf96, LARP1B, IQCN, XAB2, ABCF1, WDR54, DISP2,
RRP12, BCDIN3D, TMA16, ZC3H8, MRPL1, ATP5ME, NSUN5P2, SEMA4F, RPS15, FRMPD3, DPCD, KNOP1, G6PC3, EIF4E2, TBCA, MICOS13, KDELR1, GCAT, SLC38A12, MRPL41, PTRH1, COX19, TRIM73, SNRPD1, DYNLRB1,
H4C3, ATP5MF, DDT, RP11-347C12.3, NPRL3, TMEM258, CSTB, SEZ6L2, LSM7, SDR42E2, TLCD2, NDUFA7, FAM234A, ENTREP3, SNX22, RP11-209M4.1, COX4I1, C11orf98, COX7C, FAAP20, SLC19A4P, TSLIG1, SNU13, PELP1, MRPL57,
COXFA4, SPRY1, ZNF16, COX6A1, PPP1R14BP3, PDCD11, TMEM31, CMTM7, EFNA4, TRAPPC4, RPL36AL, MRPL55, WDR45, NMT2, IFT20, CCDC174, GNL3L, MRPS5, RBM28, UQCC2, MAD1L1, TECR, PRPF6, TERB1, SNRPD3,
ATP5IF1, METAP2, TRPV4, VPS53, PIAS4, PSMG3, SPACA9, SYS1, S1PR2, CASTOR1, XRCC1, H2AJ, ELOB, YIF1B, PFDN1, IFT22, PHPT1, ISCA2, PET100, COMMD1, NUBPL, BBLN, MTCO3P12, TSG101, PI4KB

Transcription factor: ZFP64 (ZFP64 zinc finger protein)
